Set: Back pain
Species: Homo sapiens
Database: Enrichr library PheWeb 2019
Set type: genes mapped to variants associated with a trait
Resource: http://pheweb.sph.umich.edu/

Genes (20):
- ADARB2 (adenosine deaminase RNA specific B2 (inactive))
- CST2 (cystatin SA)
- CTNNA3 (catenin alpha 3)
- CYP19A1 (cytochrome P450 family 19 subfamily A member 1)
- EFNA5 (ephrin A5)
- FOXP4 (forkhead box P4)
- FRG1 (FSHD region gene 1)
- HECW2 (HECT, C2 and WW domain containing E3 ubiquitin protein ligase 2)
- HPSE2 (heparanase 2 (inactive))
- LGI2 (leucine rich repeat LGI family member 2)
- LINC01644 (long independently transcribed non-coding RNA 1644)
- MAP1LC3C (microtubule associated protein 1 light chain 3 gamma)
- MMP2 (matrix metallopeptidase 2)
- MYT1L (myelin transcription factor 1 like)
- PAMR1 (peptidase domain containing associated with muscle regeneration 1)
- PCSK5 (proprotein convertase subtilisin/kexin type 5)
- PFDN2 (prefoldin subunit 2)
- RIMS1 (regulating synaptic membrane exocytosis 1)
- SCARA5 (scavenger receptor class A member 5)
- TUSC3 (tumor suppressor candidate 3)
